Organism: Homo sapiens
Source: Gene Ontology annotations
Aspect: cellular component
Evidence codes: EXP inferred from experiment; IBA biological aspect of ancestor; IDA direct assay; IEA electronic annotation; ISS sequence or structural similarity; NAS non-traceable author statement; TAS traceable author statement

Genes annotated directly (46):
- RHEB (Ras homolog, mTORC1 binding): is active in, EXP (part of brain) PMID:27898073; EXP (part of cerebral cortex) PMID:27898073; IDA (part of brain) PMID:27898073; IDA (part of cerebral cortex) PMID:27898073
- LRP4 (LDL receptor related protein 4): located in, ISS (part of forebrain); IEA
- HOMER2 (homer scaffold protein 2): is active in, IBA; IEA | located in, IEA
- GRIA2 (glutamate ionotropic receptor AMPA type subunit 2): located in, ISS (part of CA1 field of hippocampus); ISS (part of brain)
- PJA2 (praja ring finger ubiquitin ligase 2): is active in, IEA | located in, ISS; IEA
- GPR50 (G protein-coupled receptor 50): located in, EXP PMID:19699797; IEA
- GRIA1 (glutamate ionotropic receptor AMPA type subunit 1): located in, ISS; ISS (part of brain); IEA
- DISC1 (DISC1 scaffold protein): is active in, IDA (part of glutamatergic synapse; part of neocortex) PMID:16736468; IBA | located in, ISS; IEA
- NTRK2 (neurotrophic receptor tyrosine kinase 2): is active in, IBA | located in, ISS (part of brain); ISS; IEA
- GRIN2B (glutamate ionotropic receptor NMDA type subunit 2B): located in, ISS; ISS (part of neuron)
- RPL8 (ribosomal protein L8): is active in, EXP (part of neocortex) PMID:21170055; IDA (part of neocortex) PMID:21170055
- DRP2 (dystrophin related protein 2): is active in, IEA | located in, ISS; IEA
- TSC2 (TSC complex subunit 2): is active in, EXP (part of brain) PMID:27898073; EXP (part of cerebral cortex) PMID:27898073; IDA (part of brain) PMID:27898073; IDA (part of cerebral cortex) PMID:27898073
- IQSEC2 (IQ motif and Sec7 domain ArfGEF 2): is active in, IDA PMID:38200111 | located in, IEA
- RPL12 (ribosomal protein L12): is active in, EXP (part of neocortex) PMID:21170055; IDA (part of neocortex) PMID:21170055
- RPS27 (ribosomal protein S27): is active in, EXP (part of neocortex) PMID:21170055; IDA (part of neocortex) PMID:21170055
- RPL30 (ribosomal protein L30): is active in, EXP (part of brain) PMID:21170055; EXP (part of neocortex) PMID:21170055; IDA (part of brain) PMID:21170055; IDA (part of neocortex) PMID:21170055; 1 more
- RPL38 (ribosomal protein L38): is active in, EXP (part of neocortex) PMID:21170055; IDA (part of neocortex) PMID:21170055
- GRIN2A (glutamate ionotropic receptor NMDA type subunit 2A): located in, ISS (part of neuron); ISS; IEA
- SIGMAR1 (sigma receptor chaperone 1): is active in, IBA | located in, IDA PMID:23314020; IEA
- SLC8A1 (solute carrier family 8 member A1): located in, ISS (part of CA1 field of hippocampus)
- RPS25 (ribosomal protein S25): is active in, EXP (part of neocortex) PMID:21170055; IDA (part of neocortex) PMID:21170055
- SLC8A3 (solute carrier family 8 member A3): located in, ISS (part of CA1 field of hippocampus); IEA
- DTNBP1 (dystrobrevin binding protein 1): located in, IDA PMID:16980328; IEA
- RPS18 (ribosomal protein S18): is active in, EXP (part of neocortex) PMID:21170055; IDA (part of neocortex) PMID:21170055
- CACNA1C (calcium voltage-gated channel subunit alpha1 C): located in, IDA PMID:14140941; IEA
- RPL7 (ribosomal protein L7): is active in, EXP (part of neocortex) PMID:21170055; IDA (part of neocortex) PMID:21170055
- NLGN1 (neuroligin 1): located in, TAS PMID:15797875; ISS; IEA
- RPS3 (ribosomal protein S3): is active in, EXP (part of neocortex) PMID:21170055; IDA (part of neocortex) PMID:21170055
- SPOCK1 (SPARC (osteonectin), cwcv and kazal like domains proteoglycan 1): located in, NAS PMID:9181134
- FYN (FYN proto-oncogene, Src family tyrosine kinase): located in, ISS (part of dendrite; part of hippocampal pyramidal neuron); ISS; IEA
- RPL14 (ribosomal protein L14): is active in, EXP (part of neocortex) PMID:21170055; IDA (part of neocortex) PMID:21170055
- LRRC7 (leucine rich repeat containing 7): is active in, IBA | located in, IDA PMID:39256359; IEA
- DVL1 (dishevelled segment polarity protein 1): is active in, IEA | located in, IEA
- HIP1R (huntingtin interacting protein 1 related): located in, ISS PMID:12650982
- SYT11 (synaptotagmin 11): located in, ISS (part of hippocampal neuron; part of CA1 field of hippocampus; part of dendritic spine); ISS; IEA
- RPLP0 (ribosomal protein lateral stalk subunit P0): is active in, EXP (part of forebrain) PMID:21170055; EXP (part of neocortex) PMID:21170055; EXP (part of cerebellum) PMID:21170055; IDA (part of forebrain) PMID:21170055; 2 more
- DLG2 (discs large MAGUK scaffold protein 2): located in, ISS; ISS (part of neuron); IEA
- RPS14 (ribosomal protein S14): is active in, EXP (part of neocortex) PMID:21170055; IDA (part of neocortex) PMID:21170055
- PRNP (prion protein (Kanno blood group)): located in, TAS PMID:22820466; ISS; IEA
- RPS13 (ribosomal protein S13): is active in, EXP (part of neocortex) PMID:21170055; IDA (part of neocortex) PMID:21170055
- SLC8A2 (solute carrier family 8 member A2): located in, ISS (part of CA1 field of hippocampus); IEA
- PPP1R9B (protein phosphatase 1 regulatory subunit 9B): is active in, IBA; IEA | located in, ISS; IEA
- PTK2B (protein tyrosine kinase 2 beta): located in, TAS PMID:25707991; ISS
- RPS19 (ribosomal protein S19): is active in, EXP (part of neocortex) PMID:21170055; IDA (part of neocortex) PMID:21170055
- CABP1 (calcium binding protein 1): is active in, IBA | located in, IDA PMID:15140941; IEA

Genes annotated directly: located in, IEA (71):
PRKCG, GRM1, BMPR2, NCS1, LZTS1, CNKSR2, SYNGAP1, EPHA4, GOPC, MAP3K7, SLC30A1, ITPR1, KCNAB2, TANC1, PKP4, MAP2, ABHD17C, DLGAP3, ABI1, SYN2, DGCR8, FBXO45, CALN1, PALM, MAP1A,
CPEB1, ABHD17A, DMTN, SYNPO, NCK2, VPS35, ABLIM1, PDPK1, EPS8, GNG3, GRM3, GRIK2, SPTBN1, CPEB3, PCLO, CAP2, ANKS1B, DMD, PSD3, SYN3, PSD, SORCS2, MAP1B, BNIP3, ALS2,
MPDZ, NGFR, SYN1, NEFH, DROSHA, ADAM10, ADCY1, BSN, PPP1CA, DLGAP2, CLSTN2, FRMPD2, MINK1, PRR7, GSK3B, ATP1A1, NETO2, ARHGEF2, ABHD17B, CTNNA2, DLGAP1

Genes annotated directly: is active in, IBA | located in, ISS; IEA (17):
- ADGRB1 (adhesion G protein-coupled receptor B1)
- ARHGAP32 (Rho GTPase activating protein 32)
- BCR (BCR activator of RhoGEF and GTPase)
- CAMK2A (calcium/calmodulin dependent protein kinase II alpha)
- INPP4A (inositol polyphosphate-4-phosphatase type I A)
- INSYN1 (inhibitory synaptic factor 1)
- INSYN2A (inhibitory synaptic factor 2A)
- NEURL1 (neuralized E3 ubiquitin protein ligase 1)
- PICK1 (protein interacting with PRKCA 1)
- SH2D5 (SH2 domain containing 5)
- SHANK1 (SH3 and multiple ankyrin repeat domains 1)
- SHANK2 (SH3 and multiple ankyrin repeat domains 2)
- SHANK3 (SH3 and multiple ankyrin repeat domains 3)
- SHISA6 (shisa family member 6)
- SHISA7 (shisa family member 7)
- SRCIN1 (SRC kinase signaling inhibitor 1)
- TMEM108 (transmembrane protein 108)

Genes annotated directly: is active in, IBA (21):
- CAMK2B (calcium/calmodulin dependent protein kinase II beta)
- PPP1R9A (protein phosphatase 1 regulatory subunit 9A)
- SHISA9 (shisa family member 9)
- CAMK2D (calcium/calmodulin dependent protein kinase II delta)
- ADD1 (adducin 1)
- CAMK2G (calcium/calmodulin dependent protein kinase II gamma)
- ARHGAP33 (Rho GTPase activating protein 33)
- CAMK1 (calcium/calmodulin dependent protein kinase I)
- USP50 (ubiquitin specific peptidase 50)
- AKAP5 (A-kinase anchoring protein 5)
- CTNND2 (catenin delta 2)
- SHISA8 (shisa family member 8)
- NOS1 (nitric oxide synthase 1)
- RTN2 (reticulon 2)
- KALRN (kalirin RhoGEF kinase)
- RTN3 (reticulon 3)
- SCRIB (scribble planar cell polarity protein)
- RTN1 (reticulon 1)
- SAMD14 (sterile alpha motif domain containing 14)
- ABR (ABR activator of RhoGEF and GTPase)
- OPCML (opioid binding protein/cell adhesion molecule like)

Genes annotated directly: is active in, IBA; IEA (6):
- ADGRA1 (adhesion G protein-coupled receptor A1)
- ARHGAP44 (Rho GTPase activating protein 44)
- EEF2K (eukaryotic elongation factor 2 kinase)
- NEGR1 (neuronal growth regulator 1)
- PRICKLE1 (prickle planar cell polarity protein 1)
- USP8 (ubiquitin specific peptidase 8)

Genes annotated directly: located in, ISS; IEA (55):
DNM2 GPHN RUSC1 CNIH2 DLG5 MAPK8IP2 DLG1 SEMA4F IGSF9B PDLIM5 SYNDIG1 GPER1 SIPA1L1 NPTN ARF1 CAMK2N1 NETO1 FABP5 SEMA4C DLG4 FAM81A RNF112 UBE3B DBNL P2RY1
GRIP1 SRGAP2 KLHL17 ZDHHC2 SORCS3 NSMF CDK5 ZDHHC15 MTMR2 PTEN CPEB4 GIT1 IQSEC1 ADCY8 CACNG5 PRR12 DTNB ARC IQSEC3 DGKI PRKN LZTS3 MPP2 GRIN3A ARHGEF9
RGS14 PRICKLE2 BAALC ATP7A PTPRS

Genes annotated directly: located in, ISS (10):
CRIPT, DLG3, MAGI2, STRN, DNM3, CACNG8, GRIN1, CDK5R1, ABI3, FMR1

Genes annotated directly: is active in, IEA (37):
- KPNA1 (karyopherin subunit alpha 1)
- MIB1 (MIB E3 ubiquitin protein ligase 1)
- RPL18A (ribosomal protein L18a)
- PCBP1 (poly(rC) binding protein 1)
- CASP3 (caspase 3)
- COMT (catechol-O-methyltransferase)
- MDM2 (MDM2 proto-oncogene)
- SLC6A9 (solute carrier family 6 member 9)
- BRSK1 (BR serine/threonine kinase 1)
- PLEKHA5 (pleckstrin homology domain containing A5)
- TAMALIN (trafficking regulator and scaffold protein tamalin)
- CRTAC1 (cartilage acidic protein 1)
- HNRNPD (heterogeneous nuclear ribonucleoprotein D)
- SOS1 (SOS Ras/Rac guanine nucleotide exchange factor 1)
- BAIAP2 (BAR/IMD domain containing adaptor protein 2)
- CAPZB (capping actin protein of muscle Z-line subunit beta)
- RPL23 (ribosomal protein L23)
- RPL6 (ribosomal protein L6)
- PIP5K1C (phosphatidylinositol-4-phosphate 5-kinase type 1 gamma)
- SYT1 (synaptotagmin 1)
- DAPK1 (death associated protein kinase 1)
- PAK6 (p21 (RAC1) activated kinase 6)
- EIF3A (eukaryotic translation initiation factor 3 subunit A)
- AMOT (angiomotin)
- PPFIA2 (PPFI scaffold protein A2)
- DNAJB1 (DnaJ heat shock protein family (Hsp40) member B1)
- RPL10A (ribosomal protein L10a)
- EIF3E (eukaryotic translation initiation factor 3 subunit E)
- MAP2K1 (mitogen-activated protein kinase kinase 1)
- DYNLL2 (dynein light chain LC8-type 2)
- AGAP3 (ArfGAP with GTPase domain, ankyrin repeat and PH domain 3)
- MYO6 (myosin VI)
- PAK2 (p21 (RAC1) activated kinase 2)
- ABL1 (ABL proto-oncogene 1, non-receptor tyrosine kinase)
- EGLN1 (egl-9 family hypoxia inducible factor 1)
- STAT3 (signal transducer and activator of transcription 3)
- SH3KBP1 (SH3 domain containing kinase binding protein 1)

Genes annotated directly: is active in, IBA | located in, IEA (7):
- ADD2 (adducin 2)
- ADD3 (adducin 3)
- DNAJC6 (DnaJ heat shock protein family (Hsp40) member C6)
- GAP43 (growth associated protein 43)
- HOMER1 (homer scaffold protein 1)
- HOMER3 (homer scaffold protein 3)
- RTN4 (reticulon 4)

Complexes and other annotated entities (1):
- Amyloid-beta protein 42 oligomeric complex: located in, TAS PMID:17308309

Further genes annotated to more specific terms (85):
- ACTN2 (actinin alpha 2)
- ADAM22 (ADAM metallopeptidase domain 22)
- ADGRB3 (adhesion G protein-coupled receptor B3)
- ADRA2A (adrenoceptor alpha 2A)
- ANP32E (acidic nuclear phosphoprotein 32 family member E)
- ASIC1 (acid sensing ion channel subunit 1)
- ASIC2 (acid sensing ion channel subunit 2)
- ATP2B2 (ATPase plasma membrane Ca2+ transporting 2)
- CACNG2 (calcium voltage-gated channel auxiliary subunit gamma 2)
- CACNG3 (calcium voltage-gated channel auxiliary subunit gamma 3)
- CACNG4 (calcium voltage-gated channel auxiliary subunit gamma 4)
- CACNG7 (calcium voltage-gated channel auxiliary subunit gamma 7)
- CFL1 (cofilin 1)
- CHRM1 (cholinergic receptor muscarinic 1)
- CLSTN1 (calsyntenin 1)
- CLSTN3 (calsyntenin 3)
- CRHR1 (corticotropin releasing hormone receptor 1)
- CSMD2 (CUB and Sushi multiple domains 2)
- CTNNB1 (catenin beta 1)
- DAGLA (diacylglycerol lipase alpha)
- DCC (DCC netrin 1 receptor)
- EFNB2 (ephrin B2)
- ELFN2 (extracellular leucine rich repeat and fibronectin type III domain containing 2)
- EPHA7 (EPH receptor A7)
- ERBB4 (erb-b2 receptor tyrosine kinase 4)
- FGF22 (fibroblast growth factor 22)
- GPR158 (G protein-coupled receptor 158)
- GRIA3 (glutamate ionotropic receptor AMPA type subunit 3)
- GRIA4 (glutamate ionotropic receptor AMPA type subunit 4)
- GRID1 (glutamate ionotropic receptor delta type subunit 1)
- GRID2 (glutamate ionotropic receptor delta type subunit 2)
- GRID2IP (Grid2 interacting protein)
- GRIK1 (glutamate ionotropic receptor kainate type subunit 1)
- GRIK3 (glutamate ionotropic receptor kainate type subunit 3)
- GRIK4 (glutamate ionotropic receptor kainate type subunit 4)
- GRIK5 (glutamate ionotropic receptor kainate type subunit 5)
- GRIN2C (glutamate ionotropic receptor NMDA type subunit 2C)
- GRIN2D (glutamate ionotropic receptor NMDA type subunit 2D)
- GRIN3B (glutamate ionotropic receptor NMDA type subunit 3B)
- GRM5 (glutamate metabotropic receptor 5)
- GSG1L (GSG1 like)
- IGSF21 (immunoglobin superfamily member 21)
- IGSF9 (immunoglobulin superfamily member 9)
- KCNH1 (potassium voltage-gated channel subfamily H member 1)
- KCNK2 (potassium two pore domain channel subfamily K member 2)
- KCNT1 (potassium sodium-activated channel subfamily T member 1)
- LIN7A (lin-7 cell polarity scaffold A)
- LIN7B (lin-7 cell polarity scaffold B)
- LIN7C (lin-7 cell polarity scaffold C)
- LRFN1 (leucine rich repeat and fibronectin type III domain containing 1)
- LRFN2 (leucine rich repeat and fibronectin type III domain containing 2)
- LRFN3 (leucine rich repeat and fibronectin type III domain containing 3)
- LRFN4 (leucine rich repeat and fibronectin type III domain containing 4)
- LRFN5 (leucine rich repeat and fibronectin type III domain containing 5)
- LRRC4 (leucine rich repeat containing 4)
- LRRC4B (leucine rich repeat containing 4B)
- LRRC4C (leucine rich repeat containing 4C)
- LRRTM2 (leucine rich repeat transmembrane neuronal 2)
- LRRTM3 (leucine rich repeat transmembrane neuronal 3)
- NECTIN3 (nectin cell adhesion molecule 3)
- NLGN4X (neuroligin 4 X-linked)
- NLGN4Y (neuroligin 4 Y-linked)
- NOTCH1 (notch receptor 1)
- NSG2 (neuronal vesicle trafficking associated 2)
- NTM (neurotrimin)
- OPRD1 (opioid receptor delta 1)
- PLPPR4 (phospholipid phosphatase related 4)
- PRRT1 (proline rich transmembrane protein 1)
- PRRT2 (proline rich transmembrane protein 2)
- PTPRO (protein tyrosine phosphatase receptor type O)
- RGS7BP (regulator of G protein signaling 7 binding protein)
- RGS9 (regulator of G protein signaling 9)
- RNF10 (ring finger protein 10)
- SEMA4B (semaphorin 4B)
- SH3GL3 (SH3 domain containing GRB2 like 3, endophilin A3)
- SLC16A7 (solute carrier family 16 member 7)
- SLITRK1 (SLIT and NTRK like family member 1)
- SLITRK3 (SLIT and NTRK like family member 3)
- SLITRK5 (SLIT and NTRK like family member 5)
- STX1A (syntaxin 1A)
- TMEM240 (transmembrane protein 240)
- TNIK (TRAF2 and NCK interacting kinase)
- TRAPPC4 (trafficking protein particle complex subunit 4)
- USP6 (ubiquitin specific peptidase 6)
- VANGL2 (VANGL planar cell polarity protein 2)

GO term: postsynaptic density
An electron dense network of proteins within and adjacent to the postsynaptic membrane of an asymmetric, neuron-neuron synapse. Its major components include neurotransmitter receptors and the proteins that spatially and functionally organize them such as anchoring and scaffolding molecules, signaling enzymes and cytoskeletal components.
Identifier: GO:0014069
Synonyms: neuronal postsynaptic density; post synaptic density; post-synaptic density
Parent terms: is a postsynaptic specialization; part of asymmetric synapse
Child terms with annotated genes: postsynaptic density membrane (119); postsynaptic density, intracellular component (22); glutamatergic postsynaptic density (1)
